Gene list: GOBP_PROTEIN_ACETYLATION
Species: Homo sapiens
Database: MSigDB 2026.2.Hs, GO biological process
Description: protein acetylation
Exact source: GO:0006473

Members (34):
- ATAT1 (alpha tubulin acetyltransferase 1)
- SIRT1 (sirtuin 1)
- BAG6 (BAG cochaperone 6)
- NAA80 (N-alpha-acetyltransferase 80, NatH catalytic subunit)
- GTF2B (general transcription factor IIB)
- DIP2A (DIP2 acetate--CoA ligase A)
- KAT7 (lysine acetyltransferase 7)
- ESCO1 (establishment of sister chromatid cohesion N-acetyltransferase 1)
- NAA20 (N-alpha-acetyltransferase 20, NatB catalytic subunit)
- NAA60 (N-alpha-acetyltransferase 60, NatF catalytic subunit)
- NAA11 (N-alpha-acetyltransferase 11, NatA catalytic subunit)
- DIP2B (DIP2 acetate--CoA ligase B (putative))
- HAT1 (histone acetyltransferase 1)
- AANAT (aralkylamine N-acetyltransferase)
- EP300 (EP300 lysine acetyltransferase)
- BMAL1 (basic helix-loop-helix ARNT like 1)
- ING4 (inhibitor of growth family member 4)
- CLOCK (clock circadian regulator)
- DSCC1 (DNA replication and sister chromatid cohesion 1)
- NAT10 (N-acetyltransferase 10)
- KAT2B (lysine acetyltransferase 2B)
- NAT8 (N-acetyltransferase 8 (putative))
- ING5 (inhibitor of growth family member 5)
- CEP295 (centrosomal protein 295)
- KLF15 (KLF transcription factor 15)
- MAGEA2B (MAGE family member A2B)
- SPHK1 (sphingosine kinase 1)
- XBP1 (X-box binding protein 1)
- NAT8B (N-acetyltransferase 8B (putative, gene/pseudogene))
- KAT2A (lysine acetyltransferase 2A)
- NAA50 (N-alpha-acetyltransferase 50, NatE catalytic subunit)
- MAGEA2 (MAGE family member A2)
- ESCO2 (establishment of sister chromatid cohesion N-acetyltransferase 2)
- FOXO1 (forkhead box O1)
